Organism: Homo sapiens
Source: Harmonizome
Interactions between viral and human proteins manually curated from literature

Q777C6: MFSD1, PIGS
  viral protein derived from Epstein-Barr virus (strain GD1) (Virus MINT)
Q7TDY3: HIF1A
  viral protein derived from Hepatitis B virus (Virus MINT)
A7Y3Z3: SRPK1
  viral protein derived from Human papillomavirus type 16 (Virus MINT)
Q9DUM3: H2AC13, STAT3
  viral protein derived from Human herpesvirus 8 (Virus MINT)
Q9E3E3: FYN, HCK, LYN
  viral protein derived from Hepatitis C virus subtype 1a (Virus MINT)
Q1HVI2: GRN, HOMER3, PRMT1, SLIT3, VWF
  viral protein derived from Epstein-Barr virus (strain GD1) (Virus MINT)
Q8UYL3: TNF
  viral protein derived from Vaccinia virus (Virus MINT)
Q1M1E0: TNF
  viral protein derived from Vaccinia virus (Virus MINT)
Q6JGG5: TBP
  viral protein derived from Human adenovirus 31 (Virus MINT)
Q777C8: HOMER3, OPTN, RBCK1, SHROOM3, TUBA1A
  viral protein derived from Epstein-Barr virus (strain GD1) (Virus MINT)
Q1HVD9: SERTAD1
  viral protein derived from Epstein-Barr virus (strain GD1) (Virus MINT)
Q69140: CTBP1
  viral protein derived from Epstein-Barr virus (strain GD1) (Virus MINT)
Q4AE16: RXRA, SKP2
  viral protein derived from Hepatitis B virus (Virus MINT)
P0C6X7: ATP6V1G1
  viral protein derived from Human SARS coronavirus (Virus MINT)
Q8V1E7: HNRNPK
  viral protein derived from African swine fever virus (Virus MINT)
O92837: KPNA2, KPNB1, PARP1, SP1
  viral protein derived from Simian virus 40 (Virus MINT)
Q777F5: NFKB1
  viral protein derived from Epstein-Barr virus (strain GD1) (Virus MINT)
Q85737: FYN, HCK, LYN, SRC
  viral protein derived from Human immunodeficiency virus 1 (Virus MINT)
Q4ZGA4: DLG1
  viral protein derived from Human T-lymphotropic virus 1 (Virus MINT)
Q04360: MAPRE1, SP100, TRA2B
  viral protein derived from Epstein-Barr virus (strain GD1) (Virus MINT)
Q9QPN3: FYN, HCK, LYN, SRC
  viral protein derived from Human immunodeficiency virus type 1 (isolate Lai) (Virus MINT)
Q8JSK4: POU5F1, RB1, TBP, YY1
  viral protein derived from Human adenovirus B serotype 3 (Virus MINT)
Q777C3: CCDC14, CTSC, MAPK7
  viral protein derived from Epstein-Barr virus (strain GD1) (Virus MINT)
Q69559: MAPK1
  viral protein derived from Human herpesvirus 6 (Virus MINT)
O09528: BTRC, CD4
  viral protein derived from Human immunodeficiency virus 1 (Virus MINT)
Q7LYY4: JUND
  viral protein derived from Human T-lymphotropic virus 1 (Virus MINT)
Q777B8: FBLN5
  viral protein derived from Epstein-Barr virus (strain GD1) (Virus MINT)
Q777C5: HOMER3
  viral protein derived from Epstein-Barr virus (strain GD1) (Virus MINT)
Q9QNP8: DLG1
  viral protein derived from Human papillomavirus type 18 (Virus MINT)
Q77E16: PTPN3, UBE3A
  viral protein derived from Human papillomavirus type 16 (Virus MINT)

Collection: Virus MINT Protein-Viral Protein Interactions
